Tay-Sachs disease
Mus musculus, Rat Genome Database disease ontology annotations

A GM2 gangliosidosis that is characterized onset in infancy of developmental retardation, followed by paralysis, dementia and blindness, with death in the second or third year of life and has material basis in homozygous or compound heterozygous mutation in the alpha subunit of the hexosaminidase A gene (HEXA) on chromosome 15q23.

Identifier: DOID:3320
Synonyms: amaurotic familial idiocy; B variant GM2 gangliosidosis; deficiency disease hexosaminidase A; Gangliosidosis G(M2), Type I; Gangliosidosis, GM2, type I (B variant); GM2-GANGLIOSIDE ACCUMULATION
Parent terms: is a GM2 gangliosidosis
Child terms with annotated genes: GM2 gangliosidosis, AB variant (1); Gm2-Gangliosidosis, Variant B1 (1)
Evidence codes: IAGP association of genotype and phenotype; IGI genetic interaction; ISO sequence orthology

Genes annotated directly (2):
- Gm2a (GM2 ganglioside activator protein): ISO from ClinVar PMID:10364519
- Hexa (hexosaminidase A): IAGP from MouseDO; IGI PMID:28974375; ISO from OMIM; 2 more
